# chronic recurrent multifocal osteomyelitis

Organism: Xenopus tropicalis
Source: Alliance of Genome Resources disease annotations
Evidence codes: IEA electronic annotation

An osteomyelitis characterized by multiple foci of painful swelling of bones, mainly in the metaphyses of the long bones, in addition to the pelvis, the shoulder girdle and the spine.

Associated genes (2):
- pstpip2 (proline-serine-threonine phosphatase interacting protein 2): implicated via orthology, IEA based on Pstpip2 (Mmu)
- il1r1 (interleukin 1 receptor type 1 gene 1): implicated via orthology, IEA based on IL1R1 (Hsa)

Further genes annotated to more specific terms (1):
lpin2

Identifier: DOID:0060645
Synonyms: chronic multifocal osteomyelitis; chronic osteomyelitis; CMO; CRMO
Parent terms: is a spinal disease; is a osteomyelitis
Child terms with annotated genes: Majeed syndrome (1)
